Organism: Macaca mulatta
Source: Gene Ontology annotations
Aspect: molecular function
Evidence codes: IEA electronic annotation

Genes annotated directly (2):
- IMPA1 (inositol monophosphatase 1): enables, IEA
- IMPA2 (inositol monophosphatase 2): enables, IEA

GO term: glucose-1-phosphatase activity
Catalysis of the reaction: alpha-D-glucose 1-phosphate + H2O = D-glucose + phosphate.
Identifier: GO:0008877
Parent terms: is a sugar-phosphatase activity
